# adaxial cell (part 2 of 2)

Organism: Danio rerio
Source: Alliance of Genome Resources curated wild-type expression
Aspect: zebrafish anatomy

Muscle precursor cell that is adjacent to the notochord and part of the presomitic mesoderm.

Genes expressed here, continued:
- mef2d: (Segmentation:20-25 somites, RNA in situ) PMID:19141670; (Segmentation:5-9 somites, RNA in situ) PMID:10330504; 3 more
- mespaa: (Segmentation:10-13 somites, RNA in situ) PMID:10725245
- mettl21e: (Segmentation:10-13 somites, RNA in situ); (Segmentation:1-4 somites, RNA in situ); 1 more
- mlf1 (myeloid leukemia factor 1): (Segmentation:14-19 somites, RNA in situ); (Segmentation:1-4 somites, RNA in situ); 2 more
- mllt3: (Gastrula:Bud, RNA in situ) PMID:35429189
- mob1bb: (Segmentation:10-13 somites, RNA in situ); (Segmentation:1-4 somites, RNA in situ); 1 more
- mrpl37 (mitochondrial ribosomal protein L37): (Segmentation:5-9 somites, RNA in situ); (Segmentation:10-13 somites, RNA in situ); 1 more
- mt-atp8: (Segmentation:5-9 somites, RNA in situ); (Segmentation:1-4 somites, RNA in situ); 2 more
- mt-nd2: (Segmentation:10-13 somites, RNA in situ); (Segmentation:1-4 somites, RNA in situ); 1 more
- mtfr1: (Segmentation:14-19 somites, RNA in situ); (Segmentation:5-9 somites, RNA in situ); 2 more
- musk (muscle, skeletal, receptor tyrosine kinase): (Gastrula:Bud, RNA in situ) PMID:15543140
- mxra5b: (Segmentation:1-4 somites, RNA in situ); (Segmentation:14-19 somites, RNA in situ); 2 more
- mybpc2b: (Segmentation:1-4 somites, RNA in situ); (Segmentation:10-13 somites, RNA in situ); 1 more
- myf5: (Gastrula:Bud, RNA in situ) PMID:11456450; (Gastrula:Bud, RNA in situ) PMID:18056260; 23 more
- myf6: (Segmentation:10-13 somites, RNA in situ) PMID:17638597; (Segmentation:10-13 somites, RNA in situ) PMID:19141670; 7 more
- myh10 (myosin, heavy chain 10, non-muscle): (Segmentation:1-4 somites, RNA in situ) PMID:24613615; (Segmentation:5-9 somites, RNA in situ) PMID:24613615; 1 more
- myh7ba: (Segmentation:10-13 somites, RNA in situ) PMID:21880783
- myh7l: (Segmentation:14-19 somites, RNA in situ)
- myhc4: (Segmentation:14-19 somites, RNA in situ) PMID:15830374; (Segmentation:14-19 somites, RNA in situ) PMID:17699609; 4 more
- myhz1.1: (Segmentation:5-9 somites, RNA in situ); (Segmentation:14-19 somites, RNA in situ); 1 more
- myhz1.3: (Segmentation:14-19 somites, RNA in situ) PMID:23789105
- myl1: (Segmentation:14-19 somites, RNA in situ) PMID:23789105
- myl10: (Segmentation:14-19 somites, RNA in situ) PMID:24244857
- myl13: (Segmentation:10-13 somites, RNA in situ); (Segmentation:1-4 somites, RNA in situ); 1 more
- mylpfa: (Segmentation:5-9 somites, RNA in situ) PMID:17517144; (Segmentation:14-19 somites, RNA in situ) PMID:17699609; 2 more
- myod1: (Segmentation:20-25 somites, RNA in situ) PMID:10068636; (Segmentation:20-25 somites, RNA in situ) PMID:12620981; 150 more
- myog: (Segmentation:10-13 somites, RNA in situ); (Segmentation:10-13 somites, RNA in situ) PMID:16386728; 21 more
- ncs1a: (Segmentation:10-13 somites, RNA in situ); (Segmentation:5-9 somites, RNA in situ); 3 more
- ndufb4: (Segmentation:14-19 somites, RNA in situ)
- ndufb6: (Segmentation:5-9 somites, RNA in situ); (Segmentation:1-4 somites, RNA in situ); 1 more
- neb: (Segmentation:1-4 somites, RNA in situ); (Segmentation:5-9 somites, RNA in situ); 2 more
- nes: (Segmentation:1-4 somites, RNA in situ) PMID:17651502
- neurl1b: (Segmentation:1-4 somites, RNA in situ); (Segmentation:10-13 somites, RNA in situ); 1 more
- nexn: (Segmentation:5-9 somites, RNA in situ); (Segmentation:10-13 somites, RNA in situ); 1 more
- nfatc1: (Pharyngula:Prim-5, RNA in situ) PMID:22119054
- nkd1: (Pharyngula:Prim-5, RNA in situ) PMID:17689523; (Gastrula:Bud, RNA in situ) PMID:17689523
- nptx1l (neuronal pentraxin 1 like): (Segmentation:10-13 somites, RNA in situ); (Segmentation:14-19 somites, RNA in situ); 2 more
- nr5a2: (Segmentation:14-19 somites, RNA in situ) PMID:16162335; (Segmentation:5-9 somites, RNA in situ) PMID:16162335
- nrip1a: (Segmentation:10-13 somites, RNA in situ); (Segmentation:1-4 somites, RNA in situ); 2 more
- ntd5: (Segmentation:10-13 somites, RNA in situ); (Segmentation:1-4 somites, RNA in situ); 2 more
- ntmt1: (Segmentation:14-19 somites, RNA in situ); (Segmentation:1-4 somites, RNA in situ); 2 more
- ntn2: (Segmentation:10-13 somites, RNA in situ) PMID:15973704; (Segmentation:14-19 somites, RNA in situ) PMID:15973704
- optc: (Segmentation:1-4 somites, RNA in situ); (Segmentation:10-13 somites, RNA in situ); 3 more
- palm1a: (Segmentation:10-13 somites, RNA in situ); (Segmentation:5-9 somites, RNA in situ); 1 more
- papss2b: (Segmentation:5-9 somites, RNA in situ); (Segmentation:10-13 somites, RNA in situ); 2 more
- pcdh8.1: (Segmentation:10-13 somites, RNA in situ) PMID:16261626; (Segmentation:5-9 somites, RNA in situ) PMID:15707958; 3 more
- pdha1a (pyruvate dehydrogenase E1 subunit alpha 1a): (Segmentation:10-13 somites, RNA in situ); (Segmentation:5-9 somites, RNA in situ); 2 more
- pdss1: (Segmentation:10-13 somites, RNA in situ); (Segmentation:1-4 somites, RNA in situ); 1 more
- pgp: (Segmentation:10-13 somites, RNA in situ); (Segmentation:5-9 somites, RNA in situ); 3 more
- phactr3b: (Segmentation:14-19 somites, RNA in situ)
- phlda2: (Segmentation:10-13 somites, RNA in situ); (Segmentation:1-4 somites, RNA in situ); 2 more
- plekho1b: (Segmentation:5-9 somites, immunohistochemistry) PMID:22553210
- plod3: (Segmentation:14-19 somites, RNA in situ) PMID:16731508
- plp2b: (Segmentation:1-4 somites, RNA in situ); (Segmentation:14-19 somites, RNA in situ); 2 more
- plpp1a: (Segmentation:14-19 somites, RNA in situ)
- ppargc1a: (Segmentation:5-9 somites, RNA in situ); (Segmentation:1-4 somites, RNA in situ); 3 more
- ppdpfa: (Segmentation:14-19 somites, RNA in situ); (Segmentation:20-25 somites, RNA in situ) PMID:19067490; 2 more
- prdm1a: (Segmentation:10-13 somites, RNA in situ) PMID:15623803; (Segmentation:10-13 somites, RNA in situ) PMID:23789105; 20 more
- prdm8b: (Segmentation:14-19 somites, RNA in situ) PMID:24244857
- prickle2b: (Segmentation:10-13 somites, RNA in situ); (Segmentation:14-19 somites, RNA in situ); 2 more
- prkaa1: (Segmentation:5-9 somites, RNA in situ); (Segmentation:1-4 somites, RNA in situ); 1 more
- prmt1 (protein arginine methyltransferase 1): (Segmentation:5-9 somites, RNA in situ) PMID:21214862
- prmt7: (Segmentation:5-9 somites, RNA in situ) PMID:26186943
- prox1a (prospero homeobox 1a): (Segmentation:14-19 somites, RNA in situ); (Pharyngula:Prim-5, RNA in situ) PMID:18331627; 1 more
- psip1a (PC4 and SFRS1 interacting protein 1a): (Segmentation:14-19 somites, RNA in situ); (Segmentation:5-9 somites, RNA in situ); 2 more
- ptch2: (Segmentation:5-9 somites, RNA in situ) PMID:32345657; (Segmentation:5-9 somites, RNA in situ); 22 more
- ptenb: (Segmentation:10-13 somites, RNA in situ) PMID:16193492; (Pharyngula:Prim-5, RNA in situ) PMID:16193492
- pygma: (Segmentation:14-19 somites, RNA in situ)
- qki2: (Segmentation:5-9 somites, RNA in situ); (Segmentation:10-13 somites, RNA in situ); 1 more
- qkia: (Segmentation:1-4 somites, RNA in situ); (Segmentation:5-9 somites, RNA in situ); 4 more
- quob: (Segmentation:14-19 somites, RNA in situ); (Segmentation:14-19 somites, RNA in situ) PMID:24244857
- rab42b: (Segmentation:14-19 somites, RNA in situ)
- rabac1: (Segmentation:14-19 somites, RNA in situ)
- ranbp9: (Segmentation:1-4 somites, RNA in situ); (Segmentation:5-9 somites, RNA in situ); 1 more
- rasgef1ba: (Segmentation:1-4 somites, RNA in situ); (Segmentation:10-13 somites, RNA in situ); 3 more
- rasl12: (Segmentation:14-19 somites, RNA in situ)
- rbfox1l (RNA binding fox-1 homolog 1, like): (Segmentation:10-13 somites, RNA in situ) PMID:19007914; (Segmentation:5-9 somites, RNA in situ) PMID:19007914; 5 more
- rbm24a (RNA binding motif protein 24a): (Segmentation:14-19 somites, RNA in situ) PMID:39323318; (Segmentation:20-25 somites, RNA in situ) PMID:39323318; 2 more
- rcan3: (Segmentation:14-19 somites, RNA in situ)
- rem1: (Segmentation:5-9 somites, RNA in situ); (Segmentation:10-13 somites, RNA in situ); 1 more
- rhoub: (Segmentation:10-13 somites, RNA in situ); (Segmentation:5-9 somites, RNA in situ); 2 more
- rnd3a: (Segmentation:10-13 somites, RNA in situ); (Segmentation:1-4 somites, RNA in situ); 1 more
- rras2: (Segmentation:14-19 somites, RNA in situ); (Segmentation:10-13 somites, RNA in situ); 2 more
- ryr1a: (Segmentation:1-4 somites, RNA in situ) PMID:22168922; (Segmentation:14-19 somites, RNA in situ) PMID:18713863
- ryr1b (ryanodine receptor 1b (skeletal)): (Gastrula:Bud, RNA in situ) PMID:31383689; (Segmentation:5-9 somites, RNA in situ) PMID:22168922
- sb:cb134: (Segmentation:5-9 somites, RNA in situ); (Segmentation:10-13 somites, RNA in situ); 1 more
- sb:cb149: (Segmentation:10-13 somites, RNA in situ); (Segmentation:5-9 somites, RNA in situ); 1 more
- sb:cb215 (sb:cb215): (Segmentation:10-13 somites, RNA in situ); (Segmentation:1-4 somites, RNA in situ); 1 more
- sb:cb319: (Segmentation:5-9 somites, RNA in situ); (Segmentation:10-13 somites, RNA in situ); 2 more
- sb:cb552 (sb:cb552): (Segmentation:14-19 somites, RNA in situ); (Segmentation:1-4 somites, RNA in situ); 2 more
- sb:cb560: (Segmentation:1-4 somites, RNA in situ); (Segmentation:10-13 somites, RNA in situ); 1 more
- sb:cb681: (Segmentation:10-13 somites, RNA in situ); (Segmentation:14-19 somites, RNA in situ); 2 more
- sb:cb846: (Segmentation:10-13 somites, RNA in situ); (Segmentation:1-4 somites, RNA in situ); 1 more
- sb:eu2419: (Segmentation:5-9 somites, RNA in situ); (Segmentation:10-13 somites, RNA in situ); 1 more
- sb:eu700: (Segmentation:1-4 somites, RNA in situ); (Segmentation:10-13 somites, RNA in situ); 1 more
- sb:eu783: (Segmentation:10-13 somites, RNA in situ); (Segmentation:5-9 somites, RNA in situ); 1 more
- sb:eu932: (Segmentation:1-4 somites, RNA in situ); (Segmentation:5-9 somites, RNA in situ); 1 more
- scarb1: (Segmentation:5-9 somites, RNA in situ); (Segmentation:1-4 somites, RNA in situ); 2 more
- sdha: (Segmentation:1-4 somites, RNA in situ); (Segmentation:5-9 somites, RNA in situ); 2 more
- selenof: (Segmentation:14-19 somites, RNA in situ); (Segmentation:10-13 somites, RNA in situ); 2 more
- selenon: (Segmentation:14-19 somites, RNA in situ) PMID:18713863
- selenot1a: (Segmentation:14-19 somites, RNA in situ)
- sema3h: (Segmentation:10-13 somites, RNA in situ) PMID:9867349
- serpinh1b: (Segmentation:5-9 somites, RNA in situ); (Segmentation:10-13 somites, RNA in situ); 1 more
- sfrp2: (Segmentation:14-19 somites, RNA in situ); (Segmentation:20-25 somites, RNA in situ) PMID:16504595; 1 more
- sgca (sarcoglycan, alpha): (Segmentation:5-9 somites, RNA in situ); (Segmentation:1-4 somites, RNA in situ); 2 more
- sh3bp5la: (Segmentation:14-19 somites, RNA in situ)
- shroom2a (shroom family member 2a): (Segmentation:5-9 somites, RNA in situ); (Segmentation:10-13 somites, RNA in situ); 1 more
- slc25a12: (Segmentation:14-19 somites, RNA in situ); (Segmentation:10-13 somites, RNA in situ); 2 more
- slc25a16: (Segmentation:5-9 somites, RNA in situ); (Segmentation:1-4 somites, RNA in situ); 1 more
- slc25a55a: (Segmentation:10-13 somites, RNA in situ); (Segmentation:1-4 somites, RNA in situ); 1 more
- slirp: (Segmentation:5-9 somites, RNA in situ); (Segmentation:14-19 somites, RNA in situ); 2 more
- smad1: (Segmentation:14-19 somites, RNA in situ) PMID:10590480
- smo: (Segmentation:10-13 somites, RNA in situ) PMID:11493557
- smyd1b: (Segmentation:26+ somites, RNA in situ) PMID:16477022; (Segmentation:5-9 somites, RNA in situ) PMID:16477022; 1 more
- smyhc1: (Segmentation:5-9 somites, RNA in situ); (Segmentation:5-9 somites, RNA in situ) PMID:24613615; 22 more
- smyhc1l: (Segmentation:14-19 somites, RNA in situ) PMID:12761854; (Segmentation:20-25 somites, RNA in situ) PMID:12761854; 6 more
- snai1a: (Segmentation:14-19 somites, RNA in situ); (Segmentation:1-4 somites, RNA in situ) PMID:8306883; 12 more
- snai1b: (Gastrula:Bud, RNA in situ) PMID:17965052
- sorl1: (Segmentation:10-13 somites, RNA in situ); (Segmentation:1-4 somites, RNA in situ); 1 more
- spaw: (Segmentation:5-9 somites, RNA in situ) PMID:12702646; (Segmentation:1-4 somites, RNA in situ) PMID:12702646
- spry4: (Segmentation:5-9 somites, RNA in situ) PMID:23133395
- src: (Segmentation:10-13 somites, RNA in situ); (Segmentation:1-4 somites, RNA in situ); 1 more
- srfa: (Segmentation:5-9 somites, RNA in situ) PMID:10330504
- srfb: (Segmentation:1-4 somites, RNA in situ); (Segmentation:5-9 somites, RNA in situ); 1 more
- srlb (sarcalumenin b): (Segmentation:14-19 somites, RNA in situ) PMID:23789105; (Segmentation:14-19 somites, RNA in situ) PMID:17699609
- st6gal2a: (Segmentation:14-19 somites, RNA in situ) PMID:20855889; (Segmentation:1-4 somites, RNA in situ) PMID:20855889
- stac3: (Segmentation:1-4 somites, RNA in situ) PMID:23076145; (Segmentation:14-19 somites, RNA in situ) PMID:23076145; 2 more
- stat5a: (Segmentation:14-19 somites, RNA in situ) PMID:19217429; (Pharyngula:Prim-5, RNA in situ) PMID:19217429; 1 more
- stk38l: (Segmentation:10-13 somites, RNA in situ); (Segmentation:5-9 somites, RNA in situ); 1 more
- stox1 (storkhead box 1): (Segmentation:10-13 somites, RNA in situ); (Segmentation:5-9 somites, RNA in situ); 1 more
- sucla2: (Segmentation:5-9 somites, RNA in situ); (Segmentation:1-4 somites, RNA in situ); 2 more
- suclg1: (Segmentation:5-9 somites, RNA in situ); (Segmentation:1-4 somites, RNA in situ); 1 more
- svila: (Segmentation:1-4 somites, RNA in situ); (Segmentation:14-19 somites, RNA in situ); 2 more
- synpo2lb: (Segmentation:1-4 somites, RNA in situ); (Segmentation:14-19 somites, RNA in situ); 2 more
- tbx16: (Segmentation:5-9 somites, immunohistochemistry) PMID:12091302; (Segmentation:10-13 somites, RNA in situ); 8 more
- tbx16l: (Gastrula:Bud, RNA in situ) PMID:9693141
- tcea3: (Segmentation:5-9 somites, RNA in situ); (Segmentation:10-13 somites, RNA in situ); 1 more
- tcf12: (Segmentation:10-13 somites, RNA in situ); (Segmentation:5-9 somites, RNA in situ); 1 more
- tcf25: (Segmentation:10-13 somites, RNA in situ); (Segmentation:1-4 somites, RNA in situ); 2 more
- tead3a: (Segmentation:10-13 somites, RNA in situ); (Segmentation:5-9 somites, RNA in situ); 2 more
- tfb2m: (Segmentation:10-13 somites, RNA in situ); (Segmentation:1-4 somites, RNA in situ); 1 more
- tfdp1b: (Segmentation:14-19 somites, RNA in situ); (Segmentation:10-13 somites, RNA in situ); 2 more
- tle3b: (Segmentation:5-9 somites, RNA in situ); (Segmentation:10-13 somites, RNA in situ); 1 more
- tln1: (Segmentation:14-19 somites, RNA in situ)
- tmem161a: (Segmentation:1-4 somites, RNA in situ); (Segmentation:5-9 somites, RNA in situ); 2 more
- tmem161b: (Segmentation:14-19 somites, RNA in situ); (Segmentation:1-4 somites, RNA in situ); 2 more
- tmem38a: (Segmentation:10-13 somites, RNA in situ); (Segmentation:1-4 somites, RNA in situ); 1 more
- tncb: (Segmentation:14-19 somites, RNA in situ) PMID:16110513
- tnfsf10l: (Segmentation:1-4 somites, RNA in situ); (Segmentation:5-9 somites, RNA in situ); 1 more
- tnnc1b: (Segmentation:14-19 somites, RNA in situ)
- tnni2b.2: (Segmentation:1-4 somites, RNA in situ); (Segmentation:10-13 somites, RNA in situ); 1 more
- tnnt2c: (Segmentation:20-25 somites, RNA in situ) PMID:12761854; (Segmentation:14-19 somites, RNA in situ) PMID:12761854; 10 more
- tob1a: (Segmentation:5-9 somites, RNA in situ); (Segmentation:1-4 somites, RNA in situ); 2 more
- tpi1b: (Segmentation:14-19 somites, RNA in situ)
- tpm1: (Segmentation:5-9 somites, RNA in situ); (Segmentation:1-4 somites, RNA in situ); 1 more
- tpm2 (tropomyosin 2 (beta)): (Segmentation:10-13 somites, RNA in situ); (Segmentation:1-4 somites, RNA in situ); 2 more
- tpm3: (Segmentation:14-19 somites, RNA in situ); (Segmentation:5-9 somites, RNA in situ); 2 more
- tpm4a: (Segmentation:14-19 somites, RNA in situ)
- tpma: (Segmentation:14-19 somites, RNA in situ); (Segmentation:14-19 somites, RNA in situ) PMID:19141670; 5 more
- traf4a: (Segmentation:5-9 somites, RNA in situ) PMID:15749085; (Segmentation:10-13 somites, RNA in situ) PMID:15749085; 1 more
- trdn: (Segmentation:14-19 somites, RNA in situ)
- triap1: (Segmentation:1-4 somites, RNA in situ); (Segmentation:5-9 somites, RNA in situ); 1 more
- trim109 (tripartite motif containing 109): (Segmentation:5-9 somites, RNA in situ); (Segmentation:14-19 somites, RNA in situ); 2 more
- trim55a: (Segmentation:5-9 somites, RNA in situ); (Segmentation:1-4 somites, RNA in situ); 1 more
- trim55b: (Segmentation:14-19 somites, RNA in situ)
- trim63a: (Segmentation:5-9 somites, RNA in situ); (Segmentation:1-4 somites, RNA in situ); 1 more
- ttn.1: (Segmentation:10-13 somites, RNA in situ); (Segmentation:5-9 somites, RNA in situ); 4 more
- ttn.2: (Segmentation:1-4 somites, RNA in situ) PMID:17170364; (Segmentation:1-4 somites, RNA in situ); 4 more
- ttyh2l: (Segmentation:10-13 somites, RNA in situ); (Segmentation:5-9 somites, RNA in situ); 2 more
- tufm (Tu translation elongation factor, mitochondrial): (Segmentation:1-4 somites, RNA in situ); (Segmentation:10-13 somites, RNA in situ); 1 more
- txlnba: (Segmentation:1-4 somites, RNA in situ); (Segmentation:10-13 somites, RNA in situ); 1 more
- txnipa: (Segmentation:5-9 somites, RNA in situ); (Segmentation:1-4 somites, RNA in situ); 1 more
- ubtfl: (Segmentation:14-19 somites, RNA in situ); (Segmentation:10-13 somites, RNA in situ); 2 more
- ugdh: (Segmentation:5-9 somites, RNA in situ) PMID:11533493
- unc119a1: (Segmentation:5-9 somites, RNA in situ) PMID:31055152
- unc119a2: (Segmentation:5-9 somites, RNA in situ) PMID:31055152
- unc45b: (Segmentation:10-13 somites, RNA in situ) PMID:24613615; (Segmentation:10-13 somites, RNA in situ); 5 more
- uqcrb (ubiquinol-cytochrome c reductase binding protein): (Segmentation:1-4 somites, RNA in situ); (Segmentation:5-9 somites, RNA in situ); 1 more
- vcana: (Segmentation:5-9 somites, RNA in situ); (Segmentation:1-4 somites, RNA in situ); 4 more
- vdac3: (Segmentation:5-9 somites, RNA in situ); (Segmentation:1-4 somites, RNA in situ); 1 more
- vgll2b (vestigial-like family member 2b): (Segmentation:5-9 somites, RNA in situ) PMID:17916448
- vstm4b: (Segmentation:14-19 somites, RNA in situ)
- wars1: (Segmentation:10-13 somites, RNA in situ) PMID:19007914; (Segmentation:14-19 somites, RNA in situ) PMID:19007914
- wnt11f2: (Segmentation:14-19 somites, RNA in situ)
- wnt8a: (Gastrula:Bud, RNA in situ) PMID:7600994; (Segmentation:1-4 somites, RNA in situ) PMID:7600994
- wu:fb23h02 (wu:fb23h02): (Segmentation:14-19 somites, RNA in situ); (Segmentation:5-9 somites, RNA in situ)
- wu:fb80e01: (Segmentation:14-19 somites, RNA in situ); (Segmentation:5-9 somites, RNA in situ)
- wu:fc57f07: (Segmentation:5-9 somites, RNA in situ); (Segmentation:14-19 somites, RNA in situ)
- wu:fc92b07: (Segmentation:5-9 somites, RNA in situ)
- wwtr1: (Segmentation:10-13 somites, RNA in situ) PMID:42207799; (Segmentation:10-13 somites, RNA in situ) PMID:26478012
- xirp1: (Segmentation:20-25 somites, RNA in situ) PMID:22355335; (Segmentation:14-19 somites, RNA in situ); 3 more
- xpo4: (Segmentation:10-13 somites, RNA in situ); (Segmentation:14-19 somites, RNA in situ); 2 more
- yap1: (Segmentation:5-9 somites, RNA in situ) PMID:42207799; (Segmentation:10-13 somites, RNA in situ) PMID:42207799
- zfand5a: (Segmentation:20-25 somites, RNA in situ); (Segmentation:14-19 somites, RNA in situ); 2 more
- zgc:100829: (Segmentation:1-4 somites, RNA in situ); (Segmentation:5-9 somites, RNA in situ); 2 more
- zgc:112052: (Segmentation:5-9 somites, RNA in situ); (Segmentation:1-4 somites, RNA in situ); 1 more
- zgc:113625: (Segmentation:1-4 somites, RNA in situ); (Segmentation:14-19 somites, RNA in situ); 2 more
- zgc:64022: (Segmentation:14-19 somites, RNA in situ)
- zgc:66433: (Segmentation:1-4 somites, RNA in situ); (Segmentation:10-13 somites, RNA in situ); 1 more
- zgc:92429: (Segmentation:5-9 somites, RNA in situ); (Segmentation:14-19 somites, RNA in situ); 2 more
- znf703: (Segmentation:1-4 somites, RNA in situ); (Segmentation:14-19 somites, RNA in situ); 2 more

Identifier: ZFA:0000003
Synonyms: adaxial cells
Parent terms: is a anatomical entity; is a cell; part of segmental plate
